Organism: Homo sapiens
Source: ChEA3 tissue library, lung
Content: genes co-expressed with the factor in samples of this tissue

Co-expressed genes (300):
SRRM4 BORCS8 FBXL2 TMCO5B RPSAP25 SLC12A5 EEF1A1P27 GABRA3 SCDP1 GABRA2 DCAF8L2 RP11-824M15.3 RP3-406A7.1 RP11-204K16.1 RP11-543E8.2 TRIM34 RPSAP31 CDV3P1 FRG1 RP11-109P14.8 MC2R RPS8P3 TUBB4BP7 HLA-V RP11-343B5.1
RP11-347C18.1 POU2AF1 LA16C-3G11.7 RP11-538P18.1 RPL10L RP11-39C10.1 RP11-334L9.1 RPL29P24 POTEKP RP11-157J24.1 EEF1A1P10 UBBP1 ACTBL2 RPL7P5 RPS15AP25 CCDC13 SDC4P MT1P3 EIF4A1P6 HSP90B2P OR10H5 RPS4XP21 RP11-451J24.1 RPS4XP6 EEF1A1P12
DMRTC1 ACTR3P3 KRT8P10 PGAM1P2 AC006445.6 ACTG1P21 CTD-2061E19.1 RPSAP28 PNPLA4 RP4-580O19.2 AC092569.2 KCNJ6 RPS4XP17 AC108039.1 AC068137.13 NPM1P43 RP11-814E24.1 RP6-29D12.3 RP5-837J1.1 RP11-438O11.1 ATP5F1BP1 RPS15AP9 RP11-672L10.5 RP11-388B24.4 KCNJ5
RPLP1P11 FTH1P5 RP11-567G24.1 RPLP0P6 RP11-147K6.2 RP3-486I3.4 RP11-249C24.12 RANP3 RP11-76H14.5 COX5BP1 RPL17P20 LGALS13 RP1-146I3.1 RPL4P4 RP11-759L5.2 LIPJ RPL4P3 RP11-369G6.2 BSX RPS3AP22 FTH1P2 RPH3A EEF1B2P2 ATP5PBP7 ABCG4
RPS23P7 NPM1P8 BTF3P7 GAPDHP65 RP11-28P17.3 AC104076.2 RP11-214N15.5 PDP2 HNRNPA1P43 RP11-92C4.4 WDR82P2 KRT18P43 GRM1 RP11-1217F2.1 RPL7AP66 COL11A2P1 CTC-398G3.2 ANP32AP1 RPL36AP6 RP11-481K9.4 AF131215.1 RPL34P33 ALDOAP2 EIF4A1P10 AC114755.4
CAP1P2 ATP5MC2P1 PRR13P4 OR7E162P ADGRF2P NPM1P49 RPL18P13 FAM9A RPS17P2 CNN2P10 RP11-543B16.2 TUBB8 CSMD1 RP11-578F21.4 NUPR1 MTND1P17 RPL7P11 GAPDHP44 MROH7 HLA-F PSMD8P1 PGK1P2 AC099535.4 HSPA8P14 DPP3P1
RP11-305L7.5 RP11-286H14.4 TMEM176A MTCYBP5 RP6-218J18.2 CTD-2122P11.1 CTC-756D1.1 GAPDHP51 DMRTC1B CARD10 HSPA1L RP11-329A14.2 PATE2 RP11-229A12.2 RP11-361M4.1 HNRNPA1P46 HSD3B2 FLRT2 LPAL2 RP11-738O11.9 RP11-296A18.5 SLC25A5P8 ASAH2 PCSK5 EEF1A1P29
KRT8P24 USP17L2 RP11-492I2.1 RPL17P51 RP13-347D8.7 NDP AC079248.1 ZNF585B OR11A1 RPSAP11 FCN1 ACTBP11 RP11-452D2.2 PKMP1 HINT1P2 RP11-215P8.1 MTND5P10 RP11-164H5.1 EEF1A1P38 COP1P1 PLCXD3 ATP5F1AP8 KSR2 C10orf53 PLCZ1
LST1 SERTAD4BP GOLGA2P9 RP4-803A2.1 RP11-313E4.1 RP11-384B12.2 RP11-460E7.8 AC017079.3 RP11-72K17.1 PSAPL1 OR1P1 RP11-536C10.3 IFT81 FAM120C H3-5 OR6B1 HSP90AA6P TNR NAV3 CTB-85P21.1 BTBD19 NRXN1 RP11-307I14.2 IPPKP1 ATP5F1AP10
DPP3P2 GTPBP3 MRPL2P1 CTC-512J14.7 IGHVIII-13-1 AC007238.1 RP11-389O22.4 AC016712.2 SUPT20HL2 SEPTIN14P24 ANKLE1 BRD7P5 LECT2 HTR1E ZNF233 KRASP1 PCDH15 ADH4 AL121578.7 PIPSL SLC5A12 PPP2R2C CDH8 MTRNR2L13 RPS16P9
LINC02898 OR52X1P RP11-574M7.1 RP11-12A20.6 SEPTIN7P2 OR51P1P MYLK3 ACTG1P17 UBBP4 ZC3H11D OR5V1 RP11-402K9.1 CTC-281F24.3 CMSS1 IGHV8-51-1 YAF2 GDNF GNRHR2 RNFT2 FOXL2NB AL136097.1 RPL3L SBK1 CTD-3093M3.1 KRT18P4
AC156455.2 NPBWR2 AC073333.1 RP11-344H11.5 CABP2 PPIAP22 OR51C4P SULT1C5P HRG EIF3EP1 AC009299.4 OR4K6P GDF6 ARL6IP1P1 MTCO1P1 PDIA3P1 AC009413.2 MYOM3 AC097463.1 RP11-51O6.1 DNM1P34 IGFL4 HNRNPA3P15 NBPF3 AC017081.1

Transcription factor: HOXB13 (homeobox B13)
